Organism: Homo sapiens
Source: DISEASES (Jensen lab), knowledge channel; confidence from 1 to 5

Genes annotated directly (1):
- LPL: confidence 5, MedlinePlus

Term: familial lipoprotein lipase deficiency
A familial hyperlipemia characterized by a deficiency of the enzyme lipoprotein lipase and the subsequent build up of chylomicrons and increased plasma concentration of triglycerides.
Identifier: DOID:14118
Synonyms: Burger Grutz Syndrome; Burger-Grutz syndromes; C-II Anapolipoproteinemia; C-II anapolipoproteinemias; Essential Familial Hyperlipemia; essential familial hyperlipemias
Parent terms: is a autosomal recessive disease; is a familial chylomicronemia syndrome; is a Hyperlipoproteinemias
